Organism: Rattus norvegicus
Source: miEAA, GO Annotations indirect mature

microRNAs (2):
rno-miR-182 rno-miR-27a-5p

microRNA set: STAT family protein binding (GO:0097677)
